Organism: Homo sapiens
Source: Probes & Drugs

Targets (4):
- ATM (ATM serine/threonine kinase): biochemical pActivity 4.4
- NPSR1 (neuropeptide S receptor 1): biochemical pActivity 5.0
- RORC (RAR related orphan receptor C): biochemical pActivity 6.1
- TDP1 (tyrosyl-DNA phosphodiesterase 1): biochemical pActivity 4.45

Compound: EP2 receptor antagonist-2
